Schaffer collateral - CA1 synapse
Xenopus tropicalis, Gene Ontology annotations

A synapse between the Schaffer collateral axon of a CA3 pyramidal cell and a CA1 pyramidal cell.

Identifier: GO:0098685
Parent terms: is a synapse
Aspect: cellular component
Evidence codes: IEA electronic annotation

Genes annotated directly (1):
- myo5b (myosin VB): located in, IEA
